Organism: Bos taurus
Source: Gene Ontology annotations
Aspect: biological process
Evidence codes: IBA biological aspect of ancestor; IEA electronic annotation; ISS sequence or structural similarity

Genes annotated directly (14):
- EIF2B2: involved in, ISS; IBA
- EIF2B3: involved in, IEA; ISS
- EIF2B4: involved in, IEA; ISS
- EIF2S1: involved in, IBA; IEA
- EIF2S3: involved in, ISS
- EIF3D: involved in, ISS; IBA; IEA
- EIF3E: involved in, ISS; IBA
- EIF3G: involved in, ISS; IBA; IEA
- EIF3H: involved in, ISS; IBA
- EIF3I: involved in, ISS; IEA
- EIF3K: involved in, ISS; IBA; IEA
- EIF4G1: involved in, IBA; IEA
- EIF4G2: involved in, IBA
- EIF5B: involved in, IBA

Genes annotated directly: involved in, IEA (18):
DENR, DHX29, EIF1, EIF1AD, EIF1AX, EIF1AY, EIF1B, EIF2A, EIF2B5, EIF2D, EIF2S2, EIF5, EIF6, LARP1, LTO1, MTFMT, MTIF2, MTIF3

Genes annotated directly: involved in, IEA; IBA (6):
- EIF4E3
- EIF2B1
- EIF3F
- EIF4E2
- A0A3Q1MRS1
- EIF4E1B

Genes annotated directly: involved in, IEA; ISS; IBA (4):
EIF4E, EIF3CL, EIF3L, EIF3B

Further genes annotated to more specific terms (8):
EIF3A, MIF4GD, LOC515358, EIF3M, RBM4, MCTS1, EIF3J, EIF4A1

GO term: translational initiation
The process preceding formation of the peptide bond between the first two amino acids of a protein. This includes the formation of a complex of the ribosome, mRNA or circRNA, and an initiation complex that contains the first aminoacyl-tRNA.
Identifier: GO:0006413
Synonyms: translation initiation
Parent terms: is a metabolic process; part of translation
Child terms with annotated genes: cytoplasmic translational initiation (30); mitochondrial translational initiation (2)
